Organism: Homo sapiens
Source: Harmonizome dataset GO Biological Process Annotations 2015
Set type: biological process

Genes (81):
EREG TACR1 CCL5 IGF1 APOD PDGFRB NOTCH3 AIF1 MNAT1 NDRG4 EDN1 HMOX1 ITGA2 KLF4 PDGFB IL12A NOX1 JUN PTGS2 IRAK1 PDE4D NPPC EGFR NPY5R CDH13
VIPR2 PDE1A TGM2 PTGIR MFN2 TRAF6 TCF7L2 IL6R IL13 TNF TGFBR2 IL15 IGFBP3 SF1 SERPINF2 HBEGF STAT1 NAMPT NPR3 ADIPOQ ANG IFNG RPS6KB1 PPARG CTNNBIP1
ILK PPARD CAMK2D PPARGC1A HMGCR VIP FGFR2 NPR1 CTNNB1 IL12B BMP4 NDRG2 IGFBP5 COMT IRAK4 HES5 STAT5B ABCC4 RETN IL6 RAB5A ELANE OGN TNFAIP3 FOXP1
TRIB1 ALOX12 S1PR1 SKP2 CALCRL ID2

Set: regulation of smooth muscle cell proliferation
Any process that modulates the frequency, rate or extent of smooth muscle cell proliferation. (Gene Ontology, GO_0048660)
Link: http://amigo.geneontology.org/amigo/term/GO:0048660
